perforated nuclear envelope
Schizosaccharomyces pombe, PomBase single-locus phenotype annotations

A physical cellular phenotype observed in the vegetative growth phase of the life cycle in which perforations or gaps (other than nuclear pores) are present in the nuclear envelope.

Identifier: FYPO:0000772
Synonyms: gapped nuclear envelope; perforated nuclear envelope during vegetative growth; permeabilized nucleus during mitosis
Parent terms: is a abnormal nuclear envelope morphology during vegetative growth

Genes whose perturbation gives this phenotype (7):
- cut12 (protein Cut12): cut12-1 (partial_amino_acid_deletion, Not assayed or wild type, microscopy) PMID:19487457; cut12-1 (partial_amino_acid_deletion, Not assayed or wild type, reporter gene assay) PMID:34133218
- brr6 (nuclear envelope protein Brr6/Brl1): brr6.ts8 (amino_acid_mutation, Not assayed or wild type, microscopy) PMID:22042620; brr6.ts8 (amino_acid_mutation, Not assayed or wild type, reporter gene assay) PMID:34133218
- bqt4 (integral nuclear inner membrane protein Bqt4): bqt4deltaKSE (partial_amino_acid_deletion, Not assayed or wild type, microscopy) PMID:38825008
- lem2 (LEM domain nuclear inner membrane protein Heh1/Lem2): lem2delta (deletion, microscopy) PMID:28242692; lem2delta (deletion, microscopy) PMID:30975915
- les1 (nuclear bridge Ish domain protein Les1): les1delta (deletion, microscopy) PMID:32848252
- cut11 (spindle pole body docking protein Cut11): cut11-6 (amino_acid_mutation, Not assayed or wild type, microscopy) PMID:25103238; cut11-1 (amino_acid_mutation, Not assayed or wild type, microscopy) PMID:19487457; cut11-1 (amino_acid_mutation, Not assayed or wild type, reporter gene assay) PMID:34133218
- vps4 (AAA family ATPase Vps4): vps4delta (deletion, microscopy) PMID:28242692
